Organism: Homo sapiens
Source: Enrichr library BioPlex 2017
Set type: proteins that physically interact with the named protein or belong to its complex
Resource: http://bioplex.hms.harvard.edu/

Genes (11):
RPL14, ZNF2, DGCR8, RRP8, NOP16, NXF2, FAM234B, RPL18, RPS2, GPATCH4, CCDC59

Gene set: HERC5
